# RNA-DNA hybrid ribonuclease activity

Organism: Macaca mulatta
Source: Gene Ontology annotations
Aspect: molecular function
Evidence codes: IBA biological aspect of ancestor; IEA electronic annotation

Catalysis of the endonucleolytic cleavage of RNA in RNA-DNA hybrids to 5'-phosphomonoesters.

Genes annotated directly (3):
- FEN1 (flap structure-specific endonuclease 1): enables, IBA; IEA
- RNASEH1 (ribonuclease H1): enables, IEA; IBA
- RNASEH2A (ribonuclease H2 subunit A): enables, IEA; IBA

Genes annotated directly: enables, IEA (27):
- A0A5F7Z7S6
- A0A5F7Z8Z3
- A0A5F7ZA72
- A0A5F7ZBV9
- A0A5F7ZDG8
- A0A5F7ZIA3
- A0A5F7ZKA1
- A0A5F7ZPG5
- A0A5F7ZV64
- A0A5F7ZWL7
- A0A5F7ZX02
- A0A5F7ZY91
- A0A5F7ZZ33
- A0A5F7ZZ89
- A0A5F8A0F8
- A0A5F8A103
- A0A5F8A5A2
- A0A5F8A7E5
- A0A5F8ACK1
- A0A5F8AFW1
- A0A5F8AGL5
- A0A5F8AGV2
- A0A5F8ALF4
- A0A5F8ALL2
- A0A5F8AR17
- A0A5F8ARJ5
- NYNRIN (NYN domain and retroviral integrase containing)

Identifier: GO:0004523
Synonyms: calf thymus ribonuclease H activity; ribonuclease H activity; RNase H activity
Parent terms: is a RNA endonuclease activity producing 5'-phosphomonoesters, hydrolytic mechanism
